Phenotype: Generalized muscular appearance from birth
Species: Homo sapiens
Database: Human Phenotype Ontology gene annotations
Identifier: HP:0003716
Synonyms: Generalised muscular appearance from birth
Parent terms: is a Abnormal skeletal muscle morphology

Genes with this phenotype in their diseases (2):
- BSCL2 (BSCL2 lipid droplet biogenesis associated, seipin): congenital generalized lipodystrophy type 2 (OMIM:269700)
- AGPAT2 (1-acylglycerol-3-phosphate O-acyltransferase 2): congenital generalized lipodystrophy type 1 (OMIM:608594)
